Organism: Schizosaccharomyces pombe
Source: Gene Ontology annotations
Aspect: molecular function
Evidence codes: ISO sequence orthology

Genes annotated directly (2):
- SPOM_SPCC1020.07: enables, ISO
- pud1: enables, ISO

GO term: pseudouridine 5'-phosphatase activity
Catalysis of the reaction: pseudouridine 5'-phosphate + H2O = pseudouridine + phosphate.
Identifier: GO:1990738
Parent terms: is a phosphatase activity
